increased lung non-small cell carcinoma incidence
Mus musculus (genes given as human orthologs), Harmonizome dataset MPO Gene-Phenotype Associations

greater than the expected number of a heterogeneous aggregate of at least three distinct histological types of lung cancer, occurring in a specific population in a given time period (Mammalian Phenotype Ontology, MP_0008716)

Link: http://www.informatics.jax.org/searches/Phat.cgi?id=MP:0008716
Set type: phenotype
Association: gene-phenotype associations from phenotyping studies of knockout mice
Measurement: association by various assays depending on phenotype

Genes (50):
NBN, SCRIB, TRIM62, MEN1, SMG1, RASSF5, BIN3, BUB1B, TP53, TP73, LMO7, CDKN1B, PLK3, DOK2, XPC, PRF1, TGFBI, LZTS1, XPA, MCM4, PPP2R1A, DOK1, NF1, TPX2, DOK3,
KRAS, E2F1, IFNG, SRPX, EAF2, BECN1, RINT1, NUDT1, HCK, MAD1L1, BRAF, NF2, CDKN2C, PRDX1, GPX7, HIC1, ROBO1, PRDM2, POLD1, MAD2L1, DNAI7, ATAD5, GPRC5A, TNK1, DNA2
